Gene list: Abnormalities, Drug-Induced
Species: Homo sapiens
Database: Harmonizome dataset HuGE Navigator Gene-Phenotype Associations
Set type: phenotype
Association: gene-phenotype associations by automated GWAS curation
Measurement: genetic association by text-mining

Genes (7):
GSTM1, EPHX1, NAT1, GSTT1, MTHFR, NAT2, CYP2C9
